Bone Marrow-L2-Mucosal Associated Invariant T
Homo sapiens, Enrichr library Azimuth 2023

Set type: marker genes of a cell type
Resource: https://azimuth.hubmapconsortium.org/

Genes (9):
KLRG1, SPOCK2, CD6, RORA, TRGC2, TNFRSF25, GZMK, NCR3, IL7R
